negative regulation of TORC1 signaling
Danio rerio, Gene Ontology annotations

Any process that stops, prevents or reduces the frequency, rate or extent of TORC1 signaling.

Identifier: GO:1904262
Synonyms: down regulation of TORC1 signal transduction; down regulation of TORC1 signaling; down-regulation of TORC1 signal transduction; down-regulation of TORC1 signaling; downregulation of TORC1 signal transduction; downregulation of TORC1 signaling
Parent terms: is a negative regulation of TOR signaling; is a regulation of TORC1 signaling
Regulates: negatively regulates TORC1 signaling
Aspect: biological process
Evidence codes: IBA biological aspect of ancestor; IEA electronic annotation; ISS sequence or structural similarity

Genes annotated directly (8):
- rnf152 (ring finger protein 152): involved in, IEA; ISS; IBA
- tbc1d7 (TBC1 domain family, member 7): involved in, ISS
- sesn1 (sestrin 1): involved in, IEA
- kics2 (KICSTOR subunit 2): involved in, ISS; IBA
- sesn4 (sestrin 4): involved in, IBA; IEA
- sesn3 (sestrin 3): involved in, IBA; IEA
- castor1 (cytosolic arginine sensor for mTORC1 subunit 1): involved in, IEA
- atm (ATM serine/threonine kinase): involved in, IBA; IEA

Genes annotated directly: involved in, IBA (8):
depdc5 prkaa2 deptor si:ch211-250g4.3 si:dkeyp-97e7.9 prkaa1 tsc2 itfg2
